regulation of copper ion transmembrane transport (GO:1902311)
Mus musculus, miEAA, GO Annotations indirect mature

microRNAs (13):
- mmu-miR-466d-5p
- mmu-miR-669l-5p
- mmu-miR-669a-5p
- mmu-miR-881-3p
- mmu-miR-466i-5p
- mmu-miR-425-5p
- mmu-miR-34b-5p
- mmu-miR-9-5p
- mmu-miR-466k
- mmu-miR-466n-5p
- mmu-miR-669p-5p
- mmu-miR-669f-5p
- mmu-miR-466l-5p
